microRNA set: negative regulation of adenylate cyclase-activating adrenergic receptor signaling pathway involved in heart process
Species: Homo sapiens
Database: miEAA, miRPathDB GO Biological process mature

microRNAs (3):
- hsa-miR-218-5p
- hsa-miR-92b-3p
- hsa-miR-1-3p
